Organism: Homo sapiens
Source: ChEA3 tissue library, circulatory
Content: genes co-expressed with the factor in samples of this tissue

Co-expressed genes (300):
ZNF26, ZNF397, USP8, CD47, PDE11A, HNRNPA1P54, CACNA1D, TPH1, RP11-44M6.3, BTBD9, DNASE1, RNF168, PARD6B, SLC25A37, FBXL18, MSX1, PPARA, CLIP1, RIPOR2, SPG7, YIPF4, HEPACAM, HSPA4, LRRK1, HHLA1,
DPPA4, RRP15, RP4-569D19.5, PLCE1, FAM169BP, LRAT, NDUFV3, LMOD3, SRSF6, RAD54L2, ZAN, MUC3A, CEBPZOS, MTCO2P8, KIN, GDPGP1, AC079753.4, MUC5AC, RP11-483E23.2, RP11-667K14.8, DLGAP3, SHISAL2A, IGFN1, S1PR2, PSG2,
IGHV3-11, GMFB, ADAM6, RPSAP48, CTD-2165H16.3, FAABTP, CACNA1F, SLC13A5, UBE2W, IGHV3-7, IGLC1, CNOT6L, AC008810.1, AL135745.1, AC009299.4, MTATP6P20, SALL1P1, MC2R, IGKV1-16, ONECUT1, IGKV1-6, MUC4, CR1, AE000660.4, GOLGA6L22,
PCSK5, CROCC2, NEGR1, STAG2, IGKV2-24, IGLV7-46, IGLV1-40, AC069513.1, SLC35E3, MTND4P14, IGHD3-9, SLC22A8, PDZD8, PCDH15, IGKV2-29, NPAP1P6, ATXN3, AC092580.2, FAM184B, ZNF419, FLVCR1, IGHV3-13, FOXP1, RP11-536P16.3, ARL10,
DOCK7, CTD-2007N20.1, RP11-813B8.1, NAIP, IGLV1-47, SHANK1, AC115115.4, PDHA1P1, MGAT4EP, FGD2, RFPL4AP3, KRTAP10-9, POTEH, IGLL5, NEFMP1, TRDV2, MUC2, AC000111.5, SHOX, RP11-812E19.9, SLC5A4P1, AC000095.12, DLEU1, KCNA2, FER1L5,
ADAM3B, MZB1, STRIP2, CABP1, MUC6, ACE3P, PRR21, CABP2, GABRP, NPM1P40, NWD1, KCNJ15, RP11-163O19.16, RP11-386B1.1, RP11-797H7.6, JAK3, RP3-425C14.7, NCALD, FAM166AP9, GON4L, CTD-3093B17.2, RASA4CP, Z95114.7, DAPP1, RP11-497H16.7,
BLK, AC009965.1, NEUROD2, MTND4P1, OPRM1, RNF24, IGLV10-54, TRBJ1-4, SCGB3A2, RP11-505K1.1, RP11-160K17.1, RP11-407N17.2, CH17-224D4.2, AC006022.4, MTCO1P43, RP3-406C18.1, RP11-235D19.2, IGLV3-19, OR12D1, RP11-252C24.2, ADGRE2, TRAV28, RP11-191A15.4, OR51A1P, FAM197Y1P,
IGLV3-24, MRPL57P1, PHKG1P4, ELOCP11, ELOCP16, WASF5P, WFDC1, IGHV3-47, BTBD7P1, RP11-38O23.4, RP11-928F19.3, RP11-795A2.3, ENPP7P13, IGHV3-20, RP11-698E18.1, CD300E, TRBV2, CST8, AC011155.1, ZNF440, CTD-3020H12.3, PRR20FP, RP11-1292F20.1, RP11-165D20.1, RP11-19P22.3,
RP11-296L20.1, RP11-441G8.1, RP11-529I21.2, TSPY14P, TSPY25P, IGHV4-61, GU182351.10, INTS6, AP006288.1, GU182351.6, RP11-707M1.9, RP11-646J21.7, RP11-561N12.8, AC079807.3, IGHV4-55, IGLC3, NIBAN3, AC008984.5, OR56A7P, ARGFXP2, OR7E156P, TRMT112P4, SLC22A6, SPDYE10, PARP15,
RPS6KA5, RP11-648O15.1, CES3, GAPDHP53, GOLGA6L16P, RP11-347H15.6, TAAR4P, PFN1P2, CYP4F8, EIF5P2, UBL5P1, ACSM2B, C5AR2, KRTAP10-13P, IGHA1, OR5D3, GSG1L, CXCL14, RP11-420A21.1, KATNBL1P2, AC073333.1, RP4-725K1.1, C15orf40, RP11-128B16.5, OR11L1,
IGKV2D-28, HNRNPA3P15, NKX2-8, FABP5P14, IGHV2-5, DPPA3, ANKRD66, SNRPGP11, SERPINA13P, NDUFS5P1, HLA-DQA1, RP11-12D5.4, IGLV2-14, MTCO1P9, C4orf36, CETN1, CFAP92, IGLV4-60, DHFR2, CTD-2324A24.2, HNRNPDP2, POLR2J3, OR2A15P, SRGAP3, AC109486.1,
ZC3H11D, IGLV2-8, PARP11, HELB, NECTIN4-AS1, ABHD12B, KRABD5, ZNF774, HCFC2P1, RP3-340H11.2, MTND2P14, FCRL3, OR4H6P, IKZF3, SLCO2B1, SPI1, FCRL1, IFNK, IGHV3-33, ANKEF1, FCGR3A, SPDYE16, STUM, CATSPER2, B3GALT5

Transcription factor: ZC3H8 (zinc finger CCCH-type containing 8)
